Organism: Homo sapiens
Source: Gene Ontology annotations
Aspect: molecular function
Evidence codes: IEA electronic annotation

Genes annotated directly (2):
- HMGCLL1 (3-hydroxy-3-methylglutaryl-CoA lyase like 1): enables, IEA
- HMGCL (3-hydroxy-3-methylglutaryl-CoA lyase): enables, IEA

Further genes annotated to more specific terms (5):
HOGA1, CLYBL, NPL, TYW1B, TYW1

GO term: oxo-acid-lyase activity
Catalysis of the cleavage of a C-C bond by other means than by hydrolysis or oxidation, of a 3-hydroxy acid.
Identifier: GO:0016833
Synonyms: oxo-acid lyase activity; oxoacid lyase activity
Parent terms: is a carbon-carbon lyase activity
Child terms with annotated genes: hydroxymethylglutaryl-CoA lyase activity (2); (R,S)-4-hydroxy-2-oxoglutarate aldolase activity (1); N-acetylneuraminate lyase activity (1); (S)-citramalyl-CoA lyase activity (1); tRNA-4-demethylwyosine synthase activity (2); (4S)-4-hydroxy-2-oxoglutarate aldolase activity (1)
